# REXO4 (RNA exonuclease 4)

Organism: Homo sapiens
Source: ChEA3 tissue library, muscle
Content: genes co-expressed with the factor in samples of this tissue

Co-expressed genes (300):
UBXN1, HRAS, ZNF524, BCL7B, BORCS6, MAP2K2, CDK11B, PDAP1, UCK1, CISD3, TUSC2, GTPBP6, ZNF358, CUEDC1, TESK1, SSU72, UBL7, LSM10, ZFYVE19, CLPP, AURKAIP1, CHMP6, MOB2, SSNA1, SGTA,
DOHH, MAF1, VPS37C, TSR3, AKT1S1, CUEDC2, UBQLN4, MYPOP, UBALD2, TSR2, CCDC22, DHPS, MAP2K7, SHARPIN, POLR2J, IFRD2, TOLLIP, TMEM203, CHMP7, EIF3G, HSF1, DEDD, SLC2A4RG, EEFSEC, TMEM205,
BABAM1, ZNF511, PEX5, PSMF1, DBNDD1, NR1H2, MRPL38, HMBS, RNF220, GRK2, C16orf86, SLC35A4, CCDC12, FASTK, PWWP2B, MRPL12, ANKRD35, QDPR, GSK3A, RSAD1, MCAT, CPTP, MAP3K10, KEAP1, SURF1,
ATG4D, SLC25A38, GPATCH3, ABCF1, THEM6, THAP7, ZNF579, ARAF, GPKOW, TMEM11, FAM89B, PSMD3, FRS3, CTDNEP1, PMVK, EMC6, TMUB1, CIAO2B, ZNF787, MRM1, MRPS24, CCDC106, SPATA2, CARM1, KCTD2,
STK25, CERS1, SDHAF1, TXN2, SH2B2, DGCR6L, ADRM1, TMEM150A, HIRIP3, PTGES2, SARS2, TSSC4, DHX16, ORAI1, HGH1, POLR3GL, CTU2, THAP4, RPP25L, TMEM186, MRPL10, UBL4A, FOXO4, CDC37, TNIP2,
ZNF865, DEXI, ATP5F1D, ASB13, ALKBH7, HOXC10, FO538757.1, USF2, HDAC11, SLC41A3, NLRX1, HECTD3, CNPPD1, NUDT8, ZC3HC1, ZNF784, DYNLL2, CHCHD4, DECR2, SPR, LSM14B, METTL25B, MDH2, PEX14, VPS4A,
R3HCC1, FIZ1, DHRS4, TIMM44, NSUN5, MPND, ARL2, MLST8, PAM16, SLC25A28, IDH3G, NT5M, MON1A, ECHS1, THAP8, CCDC97, SMDT1, MRPS34, DUS1L, TMEM177, TIMM29, CHMP4B, ERAL1, TMEM109, RAB5IF,
FZD9, NPEPL1, COPS7A, SDR39U1, DVL1, MIIP, MUL1, ISOC2, EXOC3, FAM50B, SIRT4, RRS1, C6orf136, TWNK, TMED1, NAPA, CLTB, PREB, USP21, DPH2, SNRNP25, SPSB3, GTF3C5, TMEM201, EIF2B5,
MICOS13, DNAJC11, PRICKLE3, TBC1D17, MRPL9, MRPL34, FLOT1, MRPL2, ZSWIM9, FUZ, MIF4GD, RXRB, NTMT1, FBXW4, ST3GAL3, MRPL43, ERI3, BUD23, RPIA, SAC3D1, TCF15, UBAP1, POP7, NAXD, REPIN1,
GPANK1, PCBP4, THAP11, BCKDK, TBX1, TMEM250, HARS2, ASB12, TPRG1L, DMTN, FBXW5, ABHD14A, PITHD1, MAP2K3, BANF1, TUT1, DDX28, CFAP46, DNAJB2, PSMD4, NKAIN1, FXYD1, MACROD1, TLE5, HCCS,
SPATA24, LMO1, LTAP1, SLC66A2, SIRT3, BCS1L, CDC34, MRPL24, MAP6D1, DNPEP, RP11-73M18.2, RNF10, DTNBP1, SCN1B, CATSPER3, GADD45GIP1, RP9, PDE4A, EIF4EBP3, TMEM143, MRPL16, POMGNT2, PAOX, ARPC5L, IRF2BP1,
LRRC20, ZER1, ADPRS, TACO1, METTL13, PDCD2L, PEX10, TECR, AIMP2, ENDOG, METTL26, ATP5MC2, C19orf47, IMPA2, DRC4, PRSS56, MRPL4, RP11-599B13.6, PLEKHM2, POLRMT, C11orf68, HOXC9, ARL6IP4, EMC9, LIN7B
